Transcription factor: ZNF284 (zinc finger protein 284)
Species: Homo sapiens
Database: ChEA3 tissue library, colon
Content: genes co-expressed with the factor in samples of this tissue

Co-expressed genes (300):
ZNF835 BTBD7P1 PGBD4 RHD ZNF99 KIN ZKSCAN3 RP11-58E21.1 ZNF626 USP8 CLLU1 CACNA1A MCF2L2 OLAH CD300LD EML6 CFAP251 GLB1L3 TOGARAM2 CDK4P1 TCAF2 ZNF493 GRM7 GRM6 ZNF419
SCRG1 PCDHA4 SLC1A6 SPATA6L ZNF225 KIR3DX1 C2orf81 MORN3 KCNH5 NEGR1 MTRFR OPA3 RP5-1000K24.2 WDR17 CACNG8 LMOD3 RBM22P2 KLRD1 ZNF826P SRD5A1 CLN5 AP006285.1 AP006285.2 RP11-386I23.1 LINC02898
ORC6 CCDC144A XKR5 CRYBB2P1 CFAP221 ZNF780A FBXO15 DRC8 FAM221A YWHAQP5 CASP14 PLA2G2C CCL16 RP11-583F2.1 ADGRD2 SERPINB10 MTCO3P21 RP11-484L7.1 ZDHHC15 SPTLC3 HNRNPA1P54 KIF6 RP11-358L22.2 LCMT2 NANOG
ERVW-1 CTCFL MGAT4C ZNF382 RP11-74M13.4 ZFP42 NPFFR1 VWA5B1 ACADL TBC1D7 RGSL1 BSND AOX3P CYP4F8 UNC13C ZYG11A FGF13 UNC45B SLFN12L ZNF445 CFAP69 GBP1P1 PINLYP TRMT9B CCDC122
L2HGDH RP11-451G4.2 SEC14L6 KARS1P3 KRTAP9-6 SSTR2 PLEKHD1 TEX35 EFHC1 KCNA7 ZC3H11D OR4A49P ZNF716 SLC22A2 AP003068.18 CACNB4 SAG ADAM32 LCLAT1 PKD1L2 NXNL2 ZSCAN30 ZNF774 TRPM8 ATAD3C
CHRNB4 PAAF1 GPR137C CNDP1 ANKRD30B SFXN2 SNTN THAP6 ZNF713 HRH4 ZNF385D SNTG1 GNRHR2 ZNF891 TMEM78 BEND2 ARHGAP28 CHST12 EPPIN NTRK3 ASPA RPS4XP5 RP11-484L7.2 PPP5D1P CRB1
TCTN1 RP1-217P22.2 DNAH5 HTN1 ZNF667 METTL6 AC008132.13 TTC7B ZNHIT3 CCDC169 AVL9 CNR2 GRM1 ZNF527 CYB5R5 SLC12A3 ZNF26 PABPC1P11 TMEM116 ZNF480 RILPL1 NEK5 CTD-2062F14.2 ST8SIA5 MAGI2
CATSPERG RCN2 PGBD2 PPM1K OLA1P3 CTD-2206N4.4 RP11-44F14.1 FAM228B FYB2 ZNF268 CDH7 LRTM3 GALR1 IDO2 AGBL1 HINFP PARP15 TRAPPC3L MTO1 KCNV1 ZNF675 ZNF234 EFCAB12 STK31 SLC24A2
CEP43 GOLGA8IP CFAP107 ANKRD7 C2CD3 SLITRK5 NIM1K ZNF233 SLC36A3 RP11-77H9.1 KYNU TMC2 SLC4A8 OR11A1 AP002962.1 NABP1 LUZP2 SLC7A14 TMEM213 TMPRSS11B ZNF542P CSMD2 CCDC144BP SLC35E3 TNFRSF9
LDHAL6CP CIMIP5 CYP46A1 ARMC10 AC013470.8 SLC25A45 DYNAP CTSLP2 SULT1C5P OPRM1 CYP1A2 EFCAB10 MROH2B SCD5 INTU CPAMD8 ZNF471 CTD-2554C21.2 PDE11A ETFBKMT TCEANC2 IQCF3 ZNF333 RP11-462B18.1 HTRA4
CDKL5 SRARP OR7D2 ZNF568 C2orf92 SEPTIN12 RP11-99A14.1 AKR1B15 FBXO48 TP63 EFCAB6 AC004076.7 BNIP3P37 CEP126 RP11-169L17.3 CFAP74 RP11-217O12.1 ANKRD20A3P ZNF557 CSPG4P12 ANKRD18B KCNB1 KLHL33 MYLK3 ZNF850
PCDHA9 DNMT3A RP11-294O2.1 LRRC69 PLEKHA1 PLA2G4D ZNF681 SV2B RP11-624J6.2 LECT2 ZNF726 PLEKHA5 ZNF562 ALG14 CFLAR MTND1P10 FRRS1L ZNF426 TPTE2P2 RP11-402K9.1 ALG11 SHISA9 CCDC30 KCTD19 GRIK2
